Disease: alcohol dependence
Species: Caenorhabditis elegans
Database: Alliance of Genome Resources disease annotations
Description: A substance dependence that is characterized by tolerance, withdrawal symptoms, increasing use, persistent desire to decrease consumption, time spent obtaining or recovering from alcohol caused by a physical and psychological dependence on alcohol.
Identifier: DOID:0050741
Synonyms: alcohol addiction; alcoholism
Parent terms: is a Alcohol-Related Disorders; is a substance dependence
Evidence codes: IEA electronic annotation

Associated genes (169):
- cest-2.1: marker via orthology, IEA based on CES1 (Hsa)
- pash-1: implicated via orthology, IEA based on DGCR8 (Hsa)
- glt-7: implicated via orthology, IEA based on Slc1a2 (Rno)
- cyp-13B1: implicated via orthology, IEA based on Cyp3a2 (Rno), Cyp3a23-3a1 (Rno)
- C07D8.6: implicated via orthology, IEA based on AKR1C3 (Hsa)
- C35A11.4: implicated via orthology, IEA based on Slc2a1 (Rno)
- unc-63: implicated via orthology, IEA based on CHRNB3 (Hsa)
- dop-1: implicated via orthology, IEA based on Drd1 (Rno)
- cyp-35B3 (CYtochrome P450 family): implicated via orthology, IEA based on Cyp2e1 (Rno) | marker via orthology, IEA based on CYP2C9 (Hsa), CYP2D6 (Hsa)
- mgl-2: implicated via orthology, IEA based on Grm5 (Rno)
- cyp-35A5: marker via orthology, IEA based on CYP2C9 (Hsa), CYP2D6 (Hsa) | implicated via orthology, IEA based on Cyp2e1 (Rno)
- cyp-14A3: marker via orthology, IEA based on CYP2D6 (Hsa)
- cyp-14A1: implicated via orthology, IEA based on Cyp2e1 (Rno)
- cyp-33C12: marker via orthology, IEA based on CYP2C9 (Hsa) | implicated via orthology, IEA based on Cyp2e1 (Rno)
- alh-2: implicated via orthology, IEA based on ALDH2 (Hsa)
- cyp-33C2: implicated via orthology, IEA based on Cyp2e1 (Rno) | marker via orthology, IEA based on CYP2C9 (Hsa), CYP2D6 (Hsa)
- cyp-33A1: marker via orthology, IEA based on CYP2C9 (Hsa), CYP2D6 (Hsa) | implicated via orthology, IEA based on Cyp2e1 (Rno)
- cyp-33C3: marker via orthology, IEA based on CYP2C9 (Hsa), CYP2D6 (Hsa) | implicated via orthology, IEA based on Cyp2e1 (Rno)
- cyp-35A1: implicated via orthology, IEA based on Cyp2e1 (Rno) | marker via orthology, IEA based on CYP2C9 (Hsa), CYP2D6 (Hsa)
- nrx-1: implicated via orthology, IEA based on NRXN3 (Hsa)
- gab-1 (Gamma-aminobutyric acid receptor subunit beta): implicated via orthology, IEA based on GABRB3 (Hsa)
- rgs-10: implicated via orthology, IEA based on RGS4 (Hsa)
- T15B7.1: implicated via orthology, IEA based on ANGPT1 (Hsa)
- alh-1: implicated via orthology, IEA based on ALDH2 (Hsa)
- cyp-33C8 (CYtochrome P450 family): implicated via orthology, IEA based on Cyp2e1 (Rno) | marker via orthology, IEA based on CYP2C9 (Hsa), CYP2D6 (Hsa)
- glt-1: implicated via orthology, IEA based on Slc1a2 (Rno)
- nucb-1: marker via orthology, IEA based on Nucb2 (Rno)
- arr-1: marker via orthology, IEA based on Arrb2 (Rno)
- cyp-34A7: implicated via orthology, IEA based on Cyp2e1 (Rno) | marker via orthology, IEA based on CYP2C9 (Hsa), CYP2D6 (Hsa)
- unc-25: implicated via orthology, IEA based on GAD1 (Hsa); IEA based on GAD1 (Hsa), GAD2 (Hsa)
- cyp-13A8: implicated via orthology, IEA based on Cyp3a2 (Rno), Cyp3a23-3a1 (Rno)
- dyf-18 (Protein kinase domain-containing protein): implicated via orthology, IEA based on CDK20 (Hsa)
- egl-10: implicated via orthology, IEA based on RGS6 (Hsa)
- cyp-35B2: marker via orthology, IEA based on CYP2C9 (Hsa), CYP2D6 (Hsa) | implicated via orthology, IEA based on Cyp2e1 (Rno)
- nmr-2 (Ionotropic glutamate receptor C-terminal domain-containing protein;PBPe domain-containing protein): implicated via orthology, IEA based on GRIN2A (Hsa)
- cyp-33B1: implicated via orthology, IEA based on Cyp2e1 (Rno) | marker via orthology, IEA based on CYP2C9 (Hsa), CYP2D6 (Hsa)
- cyp-14A5: implicated via orthology, IEA based on Cyp2e1 (Rno) | marker via orthology, IEA based on CYP2D6 (Hsa)
- cyp-33C7: implicated via orthology, IEA based on Cyp2e1 (Rno) | marker via orthology, IEA based on CYP2C9 (Hsa), CYP2D6 (Hsa)
- npr-6: implicated via orthology, IEA based on NPY2R (Hsa)
- ZK1251.3: implicated via orthology, IEA based on SRD5A1 (Hsa)
- lgc-8: implicated via orthology, IEA based on HTR3A (Hsa) | marker via orthology, IEA based on HTR3A (Hsa); IEA based on Htr3a (Rno)
- Y37A1A.3: implicated via orthology, IEA based on Slc2a1 (Rno)
- cyp-13A3: implicated via orthology, IEA based on Cyp3a2 (Rno), Cyp3a23-3a1 (Rno)
- daf-9: implicated via orthology, IEA based on Cyp2e1 (Rno)
- glt-6: implicated via orthology, IEA based on Slc1a2 (Rno)
- fkb-6: marker via orthology, IEA based on Fkbp5 (Rno) | implicated via orthology, IEA based on FKBP5 (Hsa)
- srdf-2.1: implicated via orthology, IEA based on SRD5A1 (Hsa)
- cyp-33C5: marker via orthology, IEA based on CYP2C9 (Hsa), CYP2D6 (Hsa) | implicated via orthology, IEA based on Cyp2e1 (Rno)
- cyp-13A4: implicated via orthology, IEA based on Cyp3a2 (Rno), Cyp3a23-3a1 (Rno)
- lgc-37: implicated via orthology, IEA based on GABRA2 (Hsa); IEA based on GABRG2 (Hsa)
- unc-49 (Gamma-aminobutyric acid receptor subunit beta;Neur_chan_memb domain-containing protein;Neurotransmitter-gated ion-channel ligand-binding domain-containing protein;Neurotransmitter-gated ion-channel transmembrane domain-containing protein;uncharacterized protein): marker via orthology, IEA based on Gabrd (Rno)
- F53F1.2: implicated via orthology, IEA based on AKR1C3 (Hsa)
- acbp-1: implicated via orthology, IEA based on DBI (Hsa)
- srdf-2.2: implicated via orthology, IEA based on SRD5A1 (Hsa)
- Y7A9A.1: marker via orthology, IEA based on Ggt1 (Rno)
- fdgt-1: implicated via orthology, IEA based on Slc2a1 (Rno)
- cyp-13A7: implicated via orthology, IEA based on Cyp3a2 (Rno), Cyp3a23-3a1 (Rno)
- glt-3: implicated via orthology, IEA based on Slc1a2 (Rno)
- scd-2: implicated via orthology, IEA based on ALK (Hsa)
- ncam-1: implicated via orthology, IEA based on NCAM1 (Hsa)
- cyp-33E1: marker via orthology, IEA based on CYP2C9 (Hsa), CYP2D6 (Hsa) | implicated via orthology, IEA based on Cyp2e1 (Rno)
- R09B5.11 (Facilitated glucose transporter homolog): implicated via orthology, IEA based on Slc2a1 (Rno)
- cyp-33E2: marker via orthology, IEA based on CYP2C9 (Hsa), CYP2D6 (Hsa) | implicated via orthology, IEA based on Cyp2e1 (Rno)
- dach-1: marker via orthology, IEA based on CYP2C9 (Hsa), CYP2D6 (Hsa) | implicated via orthology, IEA based on Cyp2e1 (Rno)
- exc-15: implicated via orthology, IEA based on AKR1C3 (Hsa)
- tkr-2: implicated via orthology, IEA based on TACR3 (Hsa)
- gldi-7 (Sodium/potassium-transporting ATPase subunit beta-1-interacting protein): implicated via orthology, IEA based on NKAIN2 (Hsa)
- alg-1: implicated via orthology, IEA based on AGO1 (Hsa), AGO2 (Hsa)
- snf-11: implicated via orthology, IEA based on SLC6A1 (Hsa)
- ent-5: marker via orthology, IEA based on Slc29a1 (Rno) | implicated via orthology, IEA based on Slc29a1 (Mmu)
- cyp-34A6: implicated via orthology, IEA based on Cyp2e1 (Rno) | marker via orthology, IEA based on CYP2C9 (Hsa), CYP2D6 (Hsa)
- rpap-3: implicated via orthology, IEA based on TTC12 (Hsa)
- lgc-16: marker via orthology, IEA based on Htr3a (Rno)
- ntr-1: marker via orthology, IEA based on Avpr1b (Rno) | implicated via orthology, IEA based on OXTR (Hsa); IEA based on OXTR (Hsa), Oxtr (Rno)
- cyp-35B1: marker via orthology, IEA based on CYP2C9 (Hsa), CYP2D6 (Hsa) | implicated via orthology, IEA based on Cyp2e1 (Rno)
- glt-5: implicated via orthology, IEA based on Slc1a2 (Rno)
- cyp-36A1: implicated via orthology, IEA based on Cyp2e1 (Rno) | marker via orthology, IEA based on CYP2C9 (Hsa), CYP2D6 (Hsa)
- hmg-1.2: marker via orthology, IEA based on HMGB1 (Hsa)
- cyp-14A2: implicated via orthology, IEA based on Cyp2e1 (Rno) | marker via orthology, IEA based on CYP2D6 (Hsa)
- lgc-36: implicated via orthology, IEA based on GABRA2 (Hsa)
- unc-38: implicated via orthology, IEA based on CHRNA3 (Hsa), CHRNB3 (Hsa)
- cyp-14A4 (CYtochrome P450 family): implicated via orthology, IEA based on Cyp2e1 (Rno)
- npr-32: implicated via orthology, IEA based on OPRK1 (Hsa)
- acr-8: implicated via orthology, IEA based on CHRNB3 (Hsa)
- octr-1: marker via orthology, IEA based on Adra2a (Rno) | implicated via orthology, IEA based on ADRA2A (Hsa)
- cyp-33C6: implicated via orthology, IEA based on Cyp2e1 (Rno) | marker via orthology, IEA based on CYP2C9 (Hsa), CYP2D6 (Hsa)
- dat-1: implicated via orthology, IEA based on SLC6A2 (Hsa)
- nurf-1: implicated via orthology, IEA based on BPTF (Hsa)
- aat-9: marker via orthology, IEA based on Slc7a11 (Rno)
- aat-4 (Amino acid transporter): marker via orthology, IEA based on Slc7a11 (Rno)
- cyp-13B2: implicated via orthology, IEA based on Cyp3a2 (Rno), Cyp3a23-3a1 (Rno)
- cyp-35A2: implicated via orthology, IEA based on Cyp2e1 (Rno) | marker via orthology, IEA based on CYP2C9 (Hsa), CYP2D6 (Hsa)
- egl-19: marker via orthology, IEA based on Cacna1c (Rno)
- mgl-3: implicated via orthology, IEA based on GRM8 (Hsa)
- lgc-10: marker via orthology, IEA based on Htr3a (Rno)
- ags-3: implicated via orthology, IEA based on Gpsm1 (Rno)
- apl-1: marker via orthology, IEA based on App (Rno)
- H14N18.4: marker via orthology, IEA based on Ggt1 (Rno)
- ser-2: implicated via orthology, IEA based on HTR1A (Hsa)
- cyp-34A5: implicated via orthology, IEA based on Cyp2e1 (Rno) | marker via orthology, IEA based on CYP2C9 (Hsa), CYP2D6 (Hsa)
- cyp-33D1: marker via orthology, IEA based on CYP2C9 (Hsa), CYP2D6 (Hsa)
- tph-1: implicated via orthology, IEA based on TPH2 (Hsa)
- cyp-13A1: implicated via orthology, IEA based on Cyp3a2 (Rno), Cyp3a23-3a1 (Rno)
- cyp-34A2: marker via orthology, IEA based on CYP2C9 (Hsa), CYP2D6 (Hsa) | implicated via orthology, IEA based on Cyp2e1 (Rno)
- cyp-35C1: implicated via orthology, IEA based on Cyp2e1 (Rno) | marker via orthology, IEA based on CYP2C9 (Hsa), CYP2D6 (Hsa)
- dop-3: implicated via orthology, IEA based on DRD2 (Hsa)
- cyp-34A8: implicated via orthology, IEA based on Cyp2e1 (Rno) | marker via orthology, IEA based on CYP2C9 (Hsa), CYP2D6 (Hsa)
- ahr-1: marker via orthology, IEA based on AHR (Hsa)
- gbb-1: implicated via orthology, IEA based on GABBR1 (Hsa); IEA based on GABBR1 (Hsa), Gabbr1 (Rno)
- cyp-13A6: implicated via orthology, IEA based on Cyp3a2 (Rno), Cyp3a23-3a1 (Rno)
- rgs-9: implicated via orthology, IEA based on RGS4 (Hsa)
- alg-2: implicated via orthology, IEA based on AGO1 (Hsa), AGO2 (Hsa)
- kvs-5 (BTB domain-containing protein): implicated via orthology, IEA based on KCNB2 (Hsa)
- cyp-35A4 (CYtochrome P450 family): marker via orthology, IEA based on CYP2C9 (Hsa), CYP2D6 (Hsa) | implicated via orthology, IEA based on Cyp2e1 (Rno)
- daf-2: implicated via orthology, IEA based on InR (Dme)
- cyp-33C1: implicated via orthology, IEA based on Cyp2e1 (Rno) | marker via orthology, IEA based on CYP2C9 (Hsa), CYP2D6 (Hsa)
- egl-21: implicated via orthology, IEA based on CPE (Hsa)
- tkr-1: implicated via orthology, IEA based on TACR3 (Hsa)
- npr-24: implicated via orthology, IEA based on OPRM1 (Hsa); IEA based on OPRD1 (Hsa), OPRK1 (Hsa), OPRM1 (Hsa), Oprl1 (Rno); IEA based on Oprl1 (Rno) | marker via orthology, IEA based on OPRK1 (Hsa), Oprk1 (Rno)
- dop-2: implicated via orthology, IEA based on DRD2 (Hsa) | marker via orthology, IEA based on Drd2 (Rno)
- cyp-13A12: implicated via orthology, IEA based on Cyp3a2 (Rno), Cyp3a23-3a1 (Rno)
- src-2 (Tyrosine protein-kinase src-2): implicated via orthology, IEA based on FYN (Hsa)
- akt-1: implicated via orthology, IEA based on Akt1 (Rno)
- lin-42: marker via orthology, IEA based on PER2 (Hsa)
- ser-4: implicated via orthology, IEA based on HTR1A (Hsa), HTR1B (Hsa); IEA based on HTR1B (Hsa) | marker via orthology, IEA based on HTR1A (Hsa)
- cyp-13A10: implicated via orthology, IEA based on Cyp3a2 (Rno), Cyp3a23-3a1 (Rno)
- cmd-1: implicated via orthology, IEA based on Calm1 (Rno), Calm2 (Rno), Calm3 (Rno)
- src-1: implicated via orthology, IEA based on FYN (Hsa)
- lgc-12: marker via orthology, IEA based on Htr3a (Rno)
- cyp-35A3: implicated via orthology, IEA based on Cyp2e1 (Rno) | marker via orthology, IEA based on CYP2C9 (Hsa), CYP2D6 (Hsa)
- lin-46: marker via orthology, IEA based on Gphn (Rno)
- T03D8.6: marker via orthology, IEA based on Ggt1 (Rno)
- des-2: marker via orthology, IEA based on Htr3a (Rno)
- F53H8.3: implicated via orthology, IEA based on Slc2a1 (Rno)
- moc-1: marker via orthology, IEA based on Gphn (Rno)
- cyp-33C4: implicated via orthology, IEA based on Cyp2e1 (Rno) | marker via orthology, IEA based on CYP2C9 (Hsa), CYP2D6 (Hsa)
- cyp-35D1: marker via orthology, IEA based on CYP2C9 (Hsa), CYP2D6 (Hsa) | implicated via orthology, IEA based on Cyp2e1 (Rno)
- C53D5.5: marker via orthology, IEA based on Ggt1 (Rno)
- C56G3.2: implicated via orthology, IEA based on AKR1C3 (Hsa)
- cyp-33C11: marker via orthology, IEA based on CYP2C9 (Hsa), CYP2D6 (Hsa) | implicated via orthology, IEA based on Cyp2e1 (Rno)
- npr-28: implicated via orthology, IEA based on OPRD1 (Hsa), OPRK1 (Hsa), OPRM1 (Hsa); IEA based on OPRM1 (Hsa) | marker via orthology, IEA based on OPRK1 (Hsa)
- cyp-13A5: implicated via orthology, IEA based on Cyp3a2 (Rno), Cyp3a23-3a1 (Rno)
- mpk-1: implicated via orthology, IEA based on Mapk1 (Rno), Mapk3 (Rno)
- kvs-4: implicated via orthology, IEA based on KCNB2 (Hsa)
- adh-5: implicated via orthology, IEA based on ADH1B (Hsa), ADH1C (Hsa), ADH4 (Hsa)
- akt-2: implicated via orthology, IEA based on Akt1 (Rno)
- lgc-7: marker via orthology, IEA based on Htr3a (Rno); IEA based on HTR3A (Hsa) | implicated via orthology, IEA based on HTR3A (Hsa)
- C01G5.5 (NADP-dependent oxidoreductase domain-containing protein): implicated via orthology, IEA based on AKR1C3 (Hsa)
- cyp-34A10: implicated via orthology, IEA based on Cyp2e1 (Rno) | marker via orthology, IEA based on CYP2C9 (Hsa), CYP2D6 (Hsa)
- cyp-33C9: marker via orthology, IEA based on CYP2C9 (Hsa), CYP2D6 (Hsa) | implicated via orthology, IEA based on Cyp2e1 (Rno)
- W08F4.3: marker via orthology, IEA based on Sigmar1 (Rno) | implicated via orthology, IEA based on SIGMAR1 (Hsa)
- tbx-8: implicated via orthology, IEA based on TBX19 (Hsa)
- ser-1: implicated via orthology, IEA based on HTR2A (Hsa), Htr2a (Rno); IEA based on HTR2A (Hsa) | marker via orthology, IEA based on Htr2a (Rno)
- lgc-5: marker via orthology, IEA based on Htr3a (Rno)
- cyp-34A9: marker via orthology, IEA based on CYP2C9 (Hsa), CYP2D6 (Hsa) | implicated via orthology, IEA based on Cyp2e1 (Rno)
- lgc-6: marker via orthology, IEA based on Htr3a (Rno); IEA based on HTR3A (Hsa) | implicated via orthology, IEA based on HTR3A (Hsa)
- cyp-34A1: marker via orthology, IEA based on CYP2C9 (Hsa), CYP2D6 (Hsa) | implicated via orthology, IEA based on Cyp2e1 (Rno)
- lgc-11: marker via orthology, IEA based on Htr3a (Rno)
- cyp-13A11: implicated via orthology, IEA based on Cyp3a2 (Rno), Cyp3a23-3a1 (Rno)
- ZC443.1: implicated via orthology, IEA based on AKR1C3 (Hsa)
- ptl-1: marker via orthology, IEA based on Mapt (Rno)
- cyp-23A1: implicated via orthology, IEA based on Cyp2e1 (Rno) | marker via orthology, IEA based on CYP2C9 (Hsa), CYP2D6 (Hsa)
- ntr-2: implicated via orthology, IEA based on OXTR (Hsa), Oxtr (Rno); IEA based on OXTR (Hsa) | marker via orthology, IEA based on Avpr1b (Rno)
- mod-5: implicated via orthology, IEA based on SLC6A4 (Hsa)
- pde-4: implicated via orthology, IEA based on PDE4B (Hsa)
- dagl-2: marker via orthology, IEA based on Dagla (Rno)
- rsks-1: implicated via orthology, IEA based on S6k (Dme)
- cyp-13A2: implicated via orthology, IEA based on Cyp3a2 (Rno), Cyp3a23-3a1 (Rno)
- cyp-33D3: marker via orthology, IEA based on CYP2C9 (Hsa), CYP2D6 (Hsa)
